Human adenovirus 68 DNA binding protein (gene: E2A)
Homo sapiens, Enrichr library Virus-Host PPI P-HIPSTer 2020

Set type: human proteins that interact, or are predicted to interact, with a virus or viral protein
Resource: http://phipster.org/

Genes (32):
ABL1, APP, ATM, CDK2, CHERP, CSNK2A1, CTNNB1, EP300, ESR1, EZR, FN1, GRB2, GSK3B, H2BC21, H4C1, HSP90AB1, MSN, NPM1, PRPF40A, PSMD1, SFN, SRC, STAT1, TCERG1, UBC,
UBD, YWHAB, YWHAE, YWHAG, YWHAH, YWHAQ, YWHAZ
